Set: response to cadmium ion (GO:0046686)
Species: Caenorhabditis elegans
Database: WormEnrichr library GO Biological Process AutoRIF Predicted zscore
Set type: genes predicted for the term from their co-expression with genes already linked to it

Genes (200):
aat-5, abts-3, ace-2, acy-3, aex-3, arcp-1, atln-2, bug-1, C03H5.6, C26D10.6, camt-1, cca-1, ccb-1, cdh-1, ceh-18, cest-19, cfi-1, che-12, che-3, ckr-2, cla-1, clip-1, cpna-5, daf-4, daf-5,
dgk-1, dgk-3, dgk-5, DH11.5, dkf-2, dmsr-1, dmsr-8, dnbp-1, dop-2, dop-5, egl-10, egl-2, egl-8, esyt-2, exp-2, F09E5.10, F10E7.9, F21D12.3, F28C1.3, F28E10.1, F32B5.7, F46F11.1, F54G2.1, F59E12.6, fbxl-3,
feh-1, fmil-1, frm-3, frm-8, gap-1, gar-1, gar-2, gbb-1, gbb-2, gcy-28, gfrl-1, glc-3, gon-1, gpa-7, gpcp-1, grk-2, H11E01.3, hda-4, hgap-2, hif-1, ida-1, ilcr-1, inx-1, jip-1, jnk-1,
jph-1, K05F1.6, kcc-2, kin-29, klp-3, klp-4, kvs-3, lgc-39, lim-9, lin-14, lin-2, lin-59, lst-6, M03C11.1, madd-4, mapk-15, marc-5, max-1, mca-3, mec-1, mfsd-6, mgl-2, mgl-3, mig-39, mpz-1,
mrp-1, myo-1, myo-6, nca-2, ncx-2, ncx-4, nep-11, nep-21, nhl-1, nlg-1, nlr-1, nrx-1, pde-1, pde-3, pde-4, pde-6, pdfr-1, pef-1, phka-1, pitp-1, pkc-1, plc-1, pld-1, plx-2, pmr-1,
ptl-1, ptp-1, ptp-3, qui-1, rbc-1, rbf-1, rgs-6, rhgf-1, rig-3, rig-6, rpi-2, rpm-1, rpy-1, seb-3, shk-1, shl-1, sipa-1, slo-1, slo-2, spv-1, stn-1, syd-1, syg-1, T04C9.1, T13H5.1,
T23F2.2, T28D6.4, T28D6.5, tag-151, tag-180, tax-6, tba-5, tbc-8, tmc-1, tmem-24, tom-1, tpa-1, trk-1, trp-2, trpp-8, twk-2, twk-39, unc-10, unc-103, unc-104, unc-105, unc-13, unc-14, unc-16, unc-18,
unc-2, unc-26, unc-31, unc-36, unc-41, unc-44, unc-49, unc-53, unc-58, unc-68, unc-7, unc-73, unc-77, unc-79, unc-80, unc-82, unc-9, vars-1, wdfy-3, Y106G6G.2, Y54G2A.26, Y64G10A.7, zfh-2, zoo-1, ztf-17
